Organism: Gallus gallus
Source: Gene Ontology annotations
Aspect: biological process
Evidence codes: IEA electronic annotation

Genes annotated directly (1):
- DGAT2 (diacylglycerol O-acyltransferase 2): involved in, IEA

GO term: cellular response to oleic acid
Any process that results in a change in state or activity of a cell (in terms of movement, secretion, enzyme production, gene expression, etc.) as a result of an oleic acid stimulus.
Identifier: GO:0071400
Synonyms: cellular response to oleate
Parent terms: is a response to oleic acid; is a cellular response to fatty acid
